# Translesion synthesis by REV1

Organism: Homo sapiens
Source: Harmonizome dataset Reactome Pathways 2024
Set type: pathway
Association: protein-pathway associations from curated pathways
Measurement: association by literature curation

Genes (16):
RPA3 RFC4 RFC3 REV1 UBA52 MAD2L2 UBC REV3L RPA1 PCNA UBB RFC1 RPS27A RFC2 RFC5 RPA2

Link: https://reactome.org/PathwayBrowser/#/R-HSA-110312
